GO term: D-lactate dehydrogenase (FAD) activity
Species: Sus scrofa
Database: Gene Ontology annotations
Description: Catalysis of the reaction: (R)-lactate + FAD + H+ = FADH2 + pyruvate.
Identifier: GO:0140170
Parent terms: is a D-lactate dehydrogenase activity
Aspect: molecular function
Evidence codes: IEA electronic annotation

Genes annotated directly (1):
- LDHD (lactate dehydrogenase D): enables, IEA
